Organism: Homo sapiens
Source: Harmonizome dataset PFOCR Pathway Figure Associations 2024
Set type: pathway
Association: protein-pathway associations extracted from figures in published literature
Measurement: association by literature curation

Genes (9):
CDC42, GRB2, LCK, MSN, MYD88, PTEN, SRC, SYK, ZAP70

Set: PMC2180215__F1
Comparison of the protein kinase/phosphatase signaling pathways in flies, worms, and humans (see text for description) (Pathway Figure Optical Character Recognition, )
Study: PMC2180215
Link: https://pfocr.wikipathways.org/figures/PMC2180215__F1.html
